negative regulation of male mating behavior
Drosophila melanogaster, Gene Ontology annotations

Any process that stops, prevents or reduces the frequency, rate or extent of male mating behavior.

Identifier: GO:1902436
Synonyms: down regulation of male mating behavior; down-regulation of male mating behavior; downregulation of male mating behavior
Parent terms: is a negative regulation of behavior; is a regulation of male mating behavior; is a negative regulation of reproductive process
Regulates: negatively regulates male mating behavior
Aspect: biological process
Evidence codes: IGI genetic interaction; IMP mutant phenotype

Genes annotated directly (1):
- Obp56h (Odorant-binding protein 56h): involved in, IMP PMID:27558663; IGI with CG2120 PMID:39422654
